Organism: Mus musculus
Source: Gene Ontology annotations (part 1 of 2)
Aspect: cellular component
Further genes annotated only to more specific terms: 347
Evidence codes: EXP inferred from experiment; IBA biological aspect of ancestor; IDA direct assay; IEA electronic annotation; IMP mutant phenotype; IPI physical interaction; ISA sequence alignment; ISO sequence orthology; ISS sequence or structural similarity; TAS traceable author statement

Genes annotated directly (357):
- A3galt2: is active in, IBA | located in, ISS; ISO
- Abca1: located in, IDA PMID:10878804; ISO
- Abo: is active in, IBA; ISO PMID:31172184
- Actl7a: colocalizes with, IDA PMID:21278383 | located in, IEA
- Adam19 (ADAM metallopeptidase domain 19): located in, IDA (part of fibroblast) PMID:11116142
- Aimp1: located in, EXP PMID:17525271; IEA
- Akap9: located in, IDA (part of retinal cell; part of retina) PMID:22031837; ISS; IEA; ISO
- Angptl3: located in, IDA PMID:23918928
- Aoc3: is active in, IBA | located in, ISO | part of, IEA
- Ap1g1: located in, IEA; ISS; ISO
- Aplp1: is active in, IBA | located in, IDA PMID:1279693; ISO
- App: is active in, IBA | located in, IDA PMID:16018997; ISS; IEA; ISO
- Arcn1: located in, IDA (part of melanocyte) PMID:20502676; IEA
- Arf1: located in, IDA PMID:11092755; IDA PMID:8947846; IEA
- Arf2: located in, IDA PMID:8947846; IEA
- Arf3 (ARF GTPase 3): located in, IDA PMID:8947846; IEA
- Arf4: located in, IDA PMID:24586199; ISS; IEA; ISO
- Arf6 (ARF GTPase 6): is active in, IEA; ISO | located in, IEA
- Armh3: is active in, IDA PMID:36921576; IPI with Sting1 PMID:36921576
- Atp2c1: located in, IDA PMID:23840669; ISS; IEA; ISO
- Atp7a: located in, IDA (part of CNS neuron (sensu Vertebrata); part of hippocampus) PMID:15634787; ISO; IEA
- Atp8a2: located in, IDA PMID:24413176; IEA; ISO
- B3galt6: is active in, IDA PMID:11551958; IDA PMID:34533190 | located in, IEA; ISO
- B3gat1: is active in, IEA; ISO PMID:16543228
- B3gat2: is active in, IEA
- B3gat3: is active in, ISO PMID:9506957 | located in, ISO; IEA
- B4galt1: is active in, IBA | located in, IDA (part of adipocyte) PMID:11375348; IDA PMID:2503706; IEA; ISO
- B4galt3: is active in, IBA; IEA | located in, IEA; ISO
- B4galt5 (UDP-Gal:betaGlcNAc beta 1,4-galactosyltransferase, polypeptide 5): is active in, IBA | located in, ISS; IEA
- B4galt7: is active in, IBA; ISO PMID:34533190 | located in, ISS; IEA; ISO
- Bcl9: located in, IDA (part of spermatid) PMID:20691678; ISO PMID:22792322
- Bend5: located in, IDA (part of testis) PMID:17662146
- Bicd1: colocalizes with, ISO | is active in, IBA | located in, IEA; ISO
- Bicd2: is active in, IBA | located in, IDA PMID:11483508; IDA PMID:12447383; IDA PMID:25962623; IEA; 1 more
- Blzf1: located in, IDA PMID:11739401; IEA; ISO
- Bpnt2: located in, IEA; ISO; ISO PMID:18695242
- Camsap2: colocalizes with, ISS; IEA; ISO | located in, IEA; ISO
- Cav1: is active in, IBA | located in, IDA (part of liver) PMID:10787428; IEA; ISO
- Cbl: located in, IDA PMID:29237719; IEA; ISO
- Ccdc186: located in, IDA PMID:27293546
- Cd247: located in, IDA PMID:24638062
- Cd36 (CD36 molecule): located in, IDA PMID:15496455; ISS; IEA; ISO
- Cd74: located in, IDA PMID:11854359; IEA; ISO
- Cep83: is active in, IBA | located in, ISO; IEA
- Chic2: located in, IDA PMID:11257495; IEA
- Chpf: is active in, IDA PMID:6781479; IBA | located in, IEA
- Chpf2: is active in, IDA PMID:6781479; IBA; IEA; ISO PMID:18316376 | located in, IEA
- Chpt1: is active in, IBA | located in, IDA PMID:20018880
- Chst3: is active in, IDA PMID:6781479
- Chst7: is active in, IDA PMID:6781479 | located in, IEA
- Chsy1: is active in, IDA PMID:6781479; IBA | located in, IEA
- Chsy3: is active in, IDA PMID:6781479; IBA | located in, IEA
- Cideb: is active in, IDA PMID:23297397 | located in, IEA
- Clasp2: located in, IDA PMID:11290329; IEA; ISO
- Clcn3: is active in, IBA | located in, ISS; ISO
- Col26a1: located in, IDA PMID:12221002
- Colec10: located in, EXP PMID:28301481; IEA
- Copa: located in, IDA (part of primary neuron (sensu Teleostei)) PMID:21300694; IEA; ISO PMID:21300694
- Copb1: located in, IDA PMID:10444069; IDA PMID:10747018; IDA PMID:8947846; IEA; 2 more
- Copb2: located in, IDA PMID:20724702; IDA PMID:8947846; IEA; ISO PMID:15728249
- Coro7: located in, IDA PMID:15327992; IEA
- Creg2: located in, IDA PMID:12408961
- Creld2: located in, IDA PMID:19615339
- Crhr2: located in, EXP PMID:19246489; IEA
- Cripto: located in, IDA PMID:8588926
- Csgalnact1: is active in, IDA PMID:6781479; IBA | located in, IEA
- Csgalnact2: is active in, IDA PMID:6781479; IBA | located in, IEA
- Cst7 (cystatin F (leukocystatin)): is active in, IBA | located in, IDA PMID:18256700; IEA; ISO
- Cts7: located in, IDA (part of trophoblast giant cell) PMID:18776147; IEA
- Cubn: located in, IDA (part of endodermal cell; part of primitive endoderm) PMID:15616221
- Cul3: is active in, IEA; ISO | located in, IDA PMID:10500095; IEA; ISO
- Cul7: is active in, IBA | located in, ISS (part of cerebellar granule cell); IEA; ISO
- Dennd5a: located in, IDA PMID:19141279
- Dpagt1: is active in, IPI with Lyset PMID:36074821
- Drc4: is active in, IBA | located in, IDA PMID:18396146; IEA; ISO
- Drd2: located in, IDA (part of fibroblast) PMID:26053317
- Dynlt1b (dynein light chain Tctex-type 1B): located in, IDA PMID:9677391; IEA
- Dysf (dysferlin): located in, IDA PMID:20724702
- Ebag9: located in, IDA PMID:35353806; IEA; ISO
- Ece1: located in, ISS PMID:8062389
- Elmod1: is active in, IMP PMID:34818063; IBA
- Elmod3: is active in, IMP PMID:34818063; IBA
- Emid1: located in, IDA PMID:12221002
- Emp2: located in, IDA PMID:12189152; IDA PMID:14978215; IDA PMID:16487956; IEA; 1 more
- Ext1: is active in, IDA PMID:10639137; IBA; ISO | located in, IEA; ISO
- Ext2: is active in, IDA PMID:10639137; IBA; IEA; ISO | located in, IDA PMID:10639137; IEA; ISO
- Faim2: is active in, IBA | located in, IDA PMID:26582200
- Fam20a: colocalizes with, IEA; ISO | located in, IDA PMID:22900076; IDA PMID:23468644; IEA; ISO
- Fam20b: located in, IDA PMID:22900076; IEA; ISO
- Fam20c: located in, IDA PMID:22900076; IEA; ISO
- Fbxw7: located in, IDA PMID:11735228
- Fbxw8: located in, ISS; ISS (part of cerebellar granule cell); IEA; ISO
- Fgd1 (FYVE, RhoGEF and PH domain containing 1): located in, IDA PMID:12913069
- Fgf22 (fibroblast growth factor 22): located in, IDA PMID:12837279
- Fgf3: located in, IDA PMID:7591288; IEA
- Fgf7: located in, IDA PMID:12837279
- Fhdc1: located in, IDA PMID:26564798; IEA
- Fkrp: is active in, IDA PMID:23817215 | located in, IDA PMID:12471058; ISS; ISO
- Fktn: located in, IDA PMID:12471058; IEA; ISO
- Ftcd: located in, IDA PMID:19766735; IEA; ISO
- Fut1: is active in, IMP PMID:11713270; IBA
- Fut2: is active in, IBA; ISO PMID:30401457
- Fut9: located in, IDA PMID:12626397; IEA
- Fv1: is active in, IBA | located in, IDA PMID:12667816
- Fzd5: located in, IDA PMID:11520064
- Fzd9: located in, ISS
- Gabarap: located in, IDA PMID:11146101
- Gabarapl2: located in, IDA PMID:10747018; ISS; IEA
- Galnt1: colocalizes with, IEA; ISO | is active in, IBA
- Galnt2: colocalizes with, ISO | is active in, IBA | located in, IEA; ISO
- Galnt3 (polypeptide N-acetylgalactosaminyltransferase 3): colocalizes with, IEA; ISO | is active in, IBA | located in, ISO
- Galnt4: colocalizes with, IEA; ISO | is active in, IBA
- Garin1a: located in, IDA PMID:18256213; IEA
- Garin1b: located in, IDA PMID:34714330; IEA
- Garin3: located in, IDA PMID:18256213; IEA
- Garin5a: located in, IDA PMID:28930687; IEA
- Gask1a: is active in, IBA | located in, IDA PMID:30188967; IEA
- Gba1: located in, IDA PMID:27789271
- Gbf1: is active in, IDA PMID:36921576 | located in, ISS; IEA; ISO
- Gbp2: is active in, ISS; ISO | located in, ISO
- Gbp2b: is active in, ISO | located in, ISO
- Gbp5: is active in, ISO | located in, IEA; ISO
- Gdi2: located in, IPI with Rab6a PMID:7642711; IEA
- Gfy (golgi-associated olfactory signaling regulator): located in, IDA (part of olfactory receptor cell; part of olfactory epithelium) PMID:23926254; IDA (part of vomeronasal sensory neuron; part of vomeronasal organ epithelium) PMID:23926254; IDA (part of septal olfactory organ) PMID:23926254
- Ggnbp1: located in, IDA PMID:15642376; IEA
- Gimap8 (GTPase, IMAP family member 8): located in, EXP PMID:16088918; IEA
- Gja1 (gap junction protein, alpha 1): located in, IDA PMID:15084279; ISO; IEA
- Gkap1 (G kinase anchoring protein 1): located in, IDA PMID:10671526; IEA
- Glce: is active in, IDA PMID:11279150; IDA PMID:11687650; IBA | located in, IDA PMID:11279150
- Glg1: located in, IDA (part of fibroblast) PMID:20530870; IDA (part of cartilage) PMID:20530870; IEA; ISO
- Gnai3: located in, IDA PMID:8192889; ISO
- Gnpnat1: located in, IDA PMID:10777580
- Gnptg: is active in, IBA | located in, IDA PMID:21173149; IEA; ISO
- Golga1: is active in, IBA | located in, IDA PMID:14645249; IEA; ISO; ISO PMID:17724343
- Golga2: located in, IDA PMID:12646573; IDA PMID:14622145; IDA PMID:14718562; IDA PMID:15078902; 19 more
- Golga4: is active in, IBA | located in, IDA PMID:12162805; IEA; ISO
- Golgb1: located in, IDA PMID:9260927; IEA; ISO; ISO PMID:22572157; 1 more
- Golm1: is active in, IBA | located in, IDA (part of columnar/cuboidal epithelial cell; part of small intestine epithelium) PMID:18830387; ISO; IEA
- Golph3: located in, IDA PMID:11042173; IEA; ISO
- Gopc: is active in, IBA | located in, IDA PMID:11520064; IEA; ISS; ISO
- Gorab: located in, EXP PMID:18997784; IEA; ISO
- Gorasp1: is active in, IBA | located in, IDA PMID:15767678; IDA PMID:24367100; IEA; ISO
- Gorasp2: is active in, IBA | located in, ISO; ISS; IEA
- Gosr1: located in, IDA PMID:29437892; ISO
- Gpr108: is active in, IDA PMID:37330913; IBA | located in, IEA; ISO
- Grb2: located in, EXP PMID:11571277; IEA
- Grina (glutamate receptor, ionotropic, N-methyl D-aspartate-associated protein 1 (glutamate binding)): is active in, IBA | located in, IDA PMID:22240901
- Grn: located in, IDA PMID:27789271; IEA; ISO
- H2-Ab1 (histocompatibility 2, class II antigen A, beta 1): located in, IDA (part of B cell) PMID:7679955
- Hip1: located in, IEA; ISO PMID:11788820
- Hras (Hras proto-oncogene, GTPase): located in, ISS; IEA; ISO | part of, IEA
- Hs2st1: is active in, IDA PMID:11687650; IDA PMID:15226404; IDA PMID:24326668
- Hs3st1: is active in, IDA PMID:24326668; IDA PMID:30794825 | located in, IEA
- Hs6st1: is active in, IDA PMID:15226404; IDA PMID:24326668
- Hs6st2: is active in, IDA PMID:15226404
- Hs6st3: is active in, IDA PMID:15226404
- Ift20: located in, IDA PMID:16775004; IDA PMID:17312020; IDA PMID:19253336; IDA (part of embryonic stem cell) PMID:19654211; 4 more
- Ift57: is active in, IBA | located in, IDA PMID:11788820; IEA
- Inpp4b: located in, EXP PMID:16631325; IEA
- Irgm2: located in, IDA PMID:20072621; ISO
- Itga5: located in, IDA PMID:12189152
- Kdelr1: located in, IDA PMID:15084279; IEA; ISO
- Kif1c: located in, IDA PMID:11784862
- Kifap3: located in, IDA (part of photoreceptor inner segment) PMID:19384852
- Kifc3: located in, IDA (part of adrenal cortex) PMID:12135985
- Large1: is active in, IDA PMID:29915039; IMP PMID:29915039; IBA; ISO | located in, ISS; IEA; ISO
- Lfng: located in, EXP PMID:16385447; IEA
- Lipg (lipase G, endothelial type): located in, IEA; ISO PMID:23918928
- Lman1: located in, IDA (part of liver) PMID:10787428; IDA PMID:11784862
- Lpcat1 (lysophosphatidylcholine acyltransferase 1): located in, IDA PMID:16704971
- Lrp2: located in, IDA (part of endodermal cell; part of primitive endoderm) PMID:15616221
- Lrp6: colocalizes with, ISO
- Lrrk2: located in, IDA PMID:17120249; IEA; ISO
- Lyset: is active in, IPI with Dpagt1 PMID:36074821 | located in, ISS; IEA; ISO
- Man2a1: located in, IDA PMID:16204232; IDA (part of Leydig cell) PMID:23000399; IEA; ISO
- Map2k1: located in, TAS PMID:19565474
- Map2k2: located in, TAS PMID:19565474; ISO
- Map6: located in, EXP PMID:16837464; IEA; ISO
- Mapk1: located in, TAS PMID:19565474; IEA
- Mapk3: located in, TAS PMID:19565474; IEA
- Mapk8ip3: located in, EXP PMID:11106729; IEA
- Mapre1: located in, IDA PMID:11290329; ISO
- Mgat5: is active in, IBA | located in, IDA PMID:16413118
- Mgat5b: is active in, IBA | located in, IDA PMID:16413118
- Mmd: located in, ISO | part of, IEA
- Mmel1 (membrane metalloendopeptidase like 1): located in, IDA PMID:10542292
- Mmgt1: located in, IDA PMID:18057121
- Mmgt2: located in, IDA PMID:18057121
- Mob4: located in, ISS; ISO; IEA
- Mosmo: is active in, IBA | located in, IDA PMID:29290584
- Mroh4: is active in, IBA | located in, IDA (part of testis) PMID:17662146
- Mttp: is active in, IBA | located in, IDA PMID:17635917; ISS; IEA; ISO
- Myh9 (myosin, heavy polypeptide 9, non-muscle): located in, IDA PMID:14617807
- Myo5a: located in, IDA PMID:14724135
- Myoc: is active in, IBA | located in, IDA PMID:23629661; ISS; IEA; ISO
- Napg: located in, EXP PMID:9705316; IEA
- Nat8: located in, ISA PMID:11397015
- Nat8f1: located in, ISA PMID:11397015
- Nat8f2: located in, ISA PMID:11397015
- Nat8f3 (N-acetyltransferase 8 (GCN5-related) family member 3): located in, ISA PMID:11397015
- Nat8f5: located in, ISA PMID:11397015
- Ncstn: located in, IDA PMID:12646573; ISS; IEA; ISO
- Ndfip1: is active in, IBA | located in, IDA (part of neuroblast (sensu Vertebrata)) PMID:11748237
- Ndst1: is active in, IDA PMID:11687650; IBA | located in, IEA
- Ndst2: is active in, IDA PMID:10639137; IDA PMID:24326668; IDA PMID:8294485; IBA | located in, IDA PMID:10639137
- Nipal1: located in, IDA PMID:32439805
- Nlgn1: located in, ISS (part of hippocampal neuron); ISO
- Nmnat2 (nicotinamide nucleotide adenylyltransferase 2): is active in, IBA; ISO | located in, IDA PMID:20943658; IEA; ISO
- Npc1: located in, IDA (part of liver) PMID:10787428
- Ntn3: located in, IDA PMID:10381568
- Ocrl (OCRL, inositol polyphosphate-5-phosphatase): located in, IEA; ISS PMID:9593760
- Olfm3: located in, IDA PMID:12019210
- Otor: located in, ISS PMID:11161796
- Paqr3: is active in, IBA | located in, IEA; ISO PMID:17724343
- Pcsk5: located in, IDA PMID:8947550; IEA; ISO
- Pdcd10: colocalizes with, ISO | located in, ISO
- Pde2a: located in, IDA PMID:19632989
- Pde3b: located in, IDA PMID:10952971
- Pdgfra: located in, IDA PMID:29237719; IEA
- Perp: located in, IDA PMID:10733530
- Phex: located in, IDA (part of osteoblast) PMID:11811562
- Pi4kb: is active in, IDA PMID:36921576 | located in, IEA; ISO; ISO PMID:25365221
- Pick1 (protein interacting with C kinase 1): located in, IDA PMID:7844141
- Pitpnb: located in, IDA PMID:7654206; IEA
- Pkd1: located in, IDA PMID:25405894; IEA
- Pkd2 (polycystin 2, transient receptor potential cation channel): located in, IDA PMID:25405894; IEA
- Pkdcc: located in, IDA PMID:19465597; IEA
- Pkhd1 (polycystic kidney and hepatic disease 1): located in, IDA PMID:28729032; IEA
- Pla2g12a: located in, IDA PMID:11278438
- Pla2g4a: is active in, IBA | located in, IDA PMID:17293613
- Pld1: located in, ISO PMID:14718562
- Pld6: located in, EXP PMID:33783608; IEA
- Plekhm3: located in, IDA PMID:19028694; IEA
- Plod3: is active in, IBA | located in, IEA; ISO; ISO PMID:27435297
- Postn: located in, EXP PMID:20181949; IEA
- Prepl: is active in, IBA | located in, IDA (part of neuron) PMID:23485813; IEA
- Prkce: colocalizes with, IDA PMID:17611075
- Prkd1: located in, IEA; ISO | part of, IEA
- Prkg1: located in, IDA PMID:10671526
- Prnp (prion protein): located in, IDA PMID:11756421; IEA
- Prss59: located in, IDA (part of testis) PMID:17662146
- Psen1: located in, IDA PMID:16018997; IDA (part of brain) PMID:19376115; ISO; ISS; 1 more
- Ptch1: colocalizes with, IEA; ISO
- Qpctl (glutaminyl-peptide cyclotransferase-like): located in, IEA; ISO; ISO PMID:18486145
- Qsox1: located in, IEA; ISO; ISO PMID:12176051
- Rab10: is active in, IBA | located in, IDA PMID:11042173; IEA; ISO
- Rab11fip5: located in, IDA PMID:19335615
- Rab13: is active in, ISO | located in, IDA PMID:11042173; IEA
- Rab1a: is active in, IBA | located in, IDA PMID:11042173; ISS; IEA; ISO
- Rab27a: is active in, IBA | located in, IDA PMID:14724135
- Rab27b: is active in, IBA | located in, IDA PMID:14724135; IEA; ISO
- Rab29: located in, IDA PMID:24510904; IEA; ISS; ISO
- Rab2a: is active in, IBA | located in, IDA PMID:11042173
- Rab2b: is active in, IBA | located in, IDA PMID:18256213; IDA PMID:28930687; IDA PMID:34714330; ISS; 2 more

GO term: Golgi apparatus
A membrane-bound cytoplasmic organelle of the endomembrane system that further processes the core oligosaccharides (e.g. N-glycans) added to proteins in the endoplasmic reticulum and packages them into membrane-bound vesicles. The Golgi apparatus operates at the intersection of the secretory, lysosomal, and endocytic pathways.
Identifier: GO:0005794
Synonyms: Golgi complex
Parent terms: is a intracellular membrane-bounded organelle; part of cytoplasm; part of endomembrane system
Child terms with annotated genes: Golgi membrane (615); GARP complex (5); Golgi lumen (30); cis-Golgi network (66); COG complex (10); COPI vesicle coat (12); clathrin coat of trans-Golgi network vesicle (17); Ric1-Rgp1 guanyl-nucleotide exchange factor complex (2); Golgi apparatus subcompartment (396); postsynaptic Golgi apparatus (11); TRAPPII protein complex (11); TRAPPIII protein complex (11)
